Organism: Nakaseomyces glabratus CBS 138
Source: Gene Ontology annotations
Aspect: biological process
Evidence codes: IEA electronic annotation

Genes annotated directly (2):
- SHM1 (glycine hydroxymethyltransferase SHM1): acts upstream of or within, IEA
- SHM2 (glycine hydroxymethyltransferase SHM2): acts upstream of or within, IEA

GO term: tetrahydrofolate interconversion
The chemical reactions and pathways by which one-carbon (C1) units are transferred between tetrahydrofolate molecules, to synthesize other tetrahydrofolate molecules.
Identifier: GO:0035999
Synonyms: folate cycle; folate transformations
Parent terms: is a one-carbon metabolic process; is a tetrahydrofolate biosynthetic process
